Compounds and their targets, DGIdb
Organism: Homo sapiens
Each line gives the genes, then the name.

GRM1 (modulator; GuideToPharmacology) -> COMPOUND 11Q [PMID: 19433355]
GRM1 (modulator; GuideToPharmacology) -> COMPOUND 22 [PMID: 17276684]
GRM1 (modulator; GuideToPharmacology) -> [18F]FITM
GRM1 (modulator; GuideToPharmacology) -> [18F]MK-1312
GRM1 (modulator; GuideToPharmacology) -> A-850002
GRM1 (modulator; GuideToPharmacology) -> VU0483605
GRM1 (modulator; GuideToPharmacology) -> COMPOUND 11C [PMID: 17929793]
GRM1 (modulator; GuideToPharmacology) -> COMPOUND 10I [PMID: 23084894]
GRM1 (modulator; GuideToPharmacology) -> CIS-10 [PMID: 15771457]
GRM1 (modulator; GuideToPharmacology) -> COMPOUND 12E [PMID: 22266036]
GRM1 (modulator; GuideToPharmacology); GRM4 (modulator; GuideToPharmacology) -> PHCCC
GRM1 (modulator; GuideToPharmacology, TTD) -> A-841720
GRM2 (TTD) -> Ethinyl-pyrazole derivative 1
GRM2 (TTD) -> Ethinyl-pyrazole derivative 2
GRM2 (TTD) -> N-substituted pyrazole derivative 2
GRM2 (TTD) -> PMID25435285-Compound-26
GRM2 (TTD) -> Pyrazole derivative 78
GRM2 (TTD) -> Quinoline derivative 8
GRM2 (TTD) -> Quinoline derivative 9
GRM2 (TTD) -> Tetra-hydro-imidazo[1,5-d][1,4]oxazepin-3-yl derivative 1
GRM2 (TTD) -> Tetra-hydro-imidazo[1,5-d][1,4]oxazepin-3-yl derivative 2
GRM2 (TTD) -> Ethinyl-pyrazole derivative 3
GRM2 (TTD) -> Heteroaryl-pyrazole derivative 2
GRM2 (TTD) -> N-substituted pyrazole derivative 3
GRM2 (TTD) -> PMID25435285-Compound-37
GRM2 (TTD) -> PMID25435285-Compound-39
GRM2 (TTD) -> PMID25435285-Compound-40
GRM2 (TTD) -> PMID25435285-Compound-42
GRM2 (TTD) -> PMID25435285-Compound-43
GRM2 (TTD) -> PMID25435285-Compound-44
GRM2 (TTD) -> PMID25435285-Compound-46
GRM2 (TTD) -> PMID25435285-Compound-51
GRM2 (TTD) -> Quinoline derivative 3
GRM2 (TTD) -> Tetra-hydro-imidazo[1,5-d][1,4]oxazepin-3-yl derivative 4
GRM2 (TTD) -> Tetra-hydro-imidazo[1,5-d][1,4]oxazepin-3-yl derivative 6
GRM2 (TTD) -> Heteroaryl-pyrazole derivative 3
GRM2 (TTD) -> PMID25435285-Compound-25
GRM2 (TTD) -> PMID25435285-Compound-38
GRM2 (TTD) -> PMID25435285-Compound-41
GRM2 (TTD) -> PMID25435285-Compound-49
